Organism: Homo sapiens
Source: ChEA3 tissue library, colon
Content: genes co-expressed with the factor in samples of this tissue

Co-expressed genes (300):
ZNF449, SHMT1P1, NF1P9, CTC-359D24.3, RP11-566K19.5, RP5-892F13.2, MC5R, CNOT6LP1, AC078899.1, THUMPD3P1, RP11-130L8.3, RPL6P27, SEPHS1P6, BANF1P3, THAP8, EEF1A1P31, SNX25P1, OR6R2P, ZNF836, BLZF2P, FCRLB, RP11-270C12.3, AF131216.1, DUSP28, CD200R1,
ZNF274, CTD-2158P22.1, NPAS4, TUBE1, KCNA2, FRY, GDF10, RP11-231C18.3, SYCE2, FOXD3, SNHG33, AC006033.22, RP11-492D6.3, GNAQP1, BST1, SUMO4, GPX1P2, TEX101, ZNF223, SLC2A3P4, BRD7P4, RPS7P11, NPM1P29, SLC2A9, CSDC2,
TCEANC, PCDHB10, RSL24D1P1, DOK6, ZFP28, GPR141, FAM120A2P, RP11-15J10.1, PEAK3, PABPC1P4, SPMIP8, HOXB4, PCDHGB5, CH17-270A2.2, TMEM86A, C19orf44, SUGT1P1, RPS7P1, CEP63, CTD-3105H18.16, SMIM11B, AL049829.1, EEF1A1P6, TSSK3, GPHRA,
RNASE10, STAC, LIPT2, ZNF728, CAMK2B, H3-7, QPCT, AC245100.1, STON1-GTF2A1L, RP11-446E9.1, R3HCC1L, GIMAP1, SRL, PCDH19, CLEC4E, ZNF420, PRDM8, NRSN2, ACP6, RPL32P3, LURAP1, AC002310.11, GEMIN7, MRPS6, CUX2,
SNAPC5, UBOX5, UPRT, RBM45, RPS10P3, RP4-569D19.5, CSTF1, PLSCR1, TRIM58, C3orf70, AGK, PIP4P2, CHRNB1, DHRSX, IFT46, VRK3, AC110615.1, FOXO6, ABRAXAS2, COX6B2, CYB5R1, FUZ, C10orf143, ADAMTS8, TIMM10B,
EDEM2, RP11-80H18.3, CZIB, CTD-2554C21.1, SCNM1, MARCHF4, CIDECP1, NTNG1, SIK3, SOX15, NOG, ANO2, AGTRAP, CKLF, ARV1, RWDD3, PEX13, DEDD, DYNLT2B, GP1BB, PRRT3, WDFY2, ADAMTS17, RPL7P23, COMMD5,
NALF1, POLR3GL, WDFY1, ATP6V1G1, DPH6, MED29, CTD-2192J16.24, LACTB, SIGIRR, VXN, CTB-133G6.1, RP5-862P8.3, JAM2, MPZL3, KBTBD3, ERMN, SMPX, RAB32, C11orf52, SSR4P1, TXNDC9, TRMT2B, ABI3, NCK1, POLE4,
RP11-599B13.6, KCND1, ING2, WDR48, TMEM42, OCEL1, PDCL, SUSD1, AIF1, TAB1, MAPK6P2, NCBP2AS2, IKBKG, TMBIM1, FAM174C, IKBKB, THAP7, RP11-308D16.2, MAP10, FAM107A, IL2RG, TMEM126A, TYROBP, ABHD14A-ACY1, PRKRA,
RP11-498M14.1, CRBN, CD58, MED30, AP005901.1, NRXN1, SETP5, MGST2, LTC4S, HSP90AB3P, GAPDHP2, SENP8, RP11-473P24.2, SRPRA, PRR34, IFT56, OLFM2, HGH1, RP11-54D18.4, TPM3P1, CNOT11, LVRN, CTD-2207O23.3, ANKRD49, TMEM150A,
SPSB1, MUS81, TMEM11, RRAS, RP11-1021N1.1, TMEM92, FKBP1C, IL31RA, NAGK, IFFO1, IGKV1-12, SHLD3, HIC1, MAIP1, KAZN, RNLS, SLC66A3, ZSWIM1, MARK2, LDOC1, RABAC1, RNF181, SP2, TNFSF10, EFNA4,
METTL25, ZSWIM4, LEMD3, BLNK, MED31, PTGIR, JHY, CLVS1, COX16, ATG5, PTGER2, NPAT, MICE, GPX1P1, FMN2, PRDM6, RP11-61N20.3, EPDR1, TANGO2, FDX1, SPDEF, MAP3K14, KCNK15, BCKDHA, TMCO6,
SMUG1, ACTL10, COPZ2, ZNF702P, DHRS7B, TSG101, RPL21, DENND2B, HMGN5, CDC123, CCDC107, PPP1R16B, STK40, SPIN2B, SMIM22, TLDC2, GOLGA8J, RP11-111K18.1, PRKCE, PMS2P7, TEFM, UBA3, PTPRVP, KRT84, PPP6C

Transcription factor: ZNF155 (zinc finger protein 155)
